IAA-Phe conjugate hydrolase activity
Arabidopsis thaliana, Gene Ontology annotations

Catalysis of the reaction: indole-3-acetyl-phenylalanine + H2O = indole-3-acetate + phenylalanine.

Identifier: GO:0010210
Parent terms: is a IAA-amino acid conjugate hydrolase activity
Aspect: molecular function
Evidence codes: IDA direct assay

Genes annotated directly (1):
- ILR1 (Peptidase M20/M25/M40 family protein): enables, IDA PMID:11923288
